Gene set: Cole Carpenter syndrome
Species: Homo sapiens
Database: Enrichr library Rare Diseases AutoRIF ARCHS4 Predictions
Set type: genes associated with a disease
Resource: https://amp.pharm.mssm.edu/geneshot/

Genes (200):
AC090094.1, ACTN1, ACTN4, ADAM9, ADAMTS2, ADGRA2, AGT, AHSG, AKT1, ANKRD52, ANXA6, APLP2, APOB, APOH, ARCN1, ASGR2, ATRN, BLTP2, BMP1, BSG, C11orf24, C5, CALR, CALU, CAPN2,
CAPNS1, CAVIN1, CD151, CD248, CERS2, CHPF, CHPF2, CKAP4, CLIC4, CLPTM1, CNOT12, COL12A1, COL5A1, COL6A1, COL6A2, COPG1, CREB3L2, CRIM1, CYB5R3, DAP, DDR2, EFEMP2, EHD2, EIF4G1, EMILIN1,
ERGIC1, EXT1, EXT2, F2, FBN1, FKBP10, FLII, FLNA, FN1, FNDC3B, FRMD6, FSTL1, GALNT10, GALNT2, GANAB, GAS6, GLUD1, GNG12, GPR107, H6PD, HDLBP, HM13, HYOU1, IGF2R, IGFBP4,
IL13RA1, INPPL1, ISY1-RAB43, ITGB1, ITGB5, ITIH2, ITIH3, KDELR1, KDELR2, KIRREL1, LAMB1, LAMB2, LAMC1, LAMP1, LASP1, LGALS1, LMNA, LOX, LOXL1, LOXL2, LRP1, LRP10, LRP5, LRRC59, LTBP2,
MAN1B1, MARVELD1, MBTPS1, MGAT1, MGAT4B, MLEC, MMP14, MMP2, MOGS, MRC2, MXRA8, MYH9, MYO1C, MYOF, NAGLU, NDST1, NFE2L1, NIBAN2, NID1, NOMO1, NOMO2, NOMO3, NOP9, NT5E, NUCB1,
OAF, OSMR, P4HB, PARVA, PCOLCE, PDIA3, PDIA4, PDIA6, PIEZO1, PLOD1, PLOD2, PLOD3, PLXNB2, POFUT1, POFUT2, POR, PPIB, PRKCSH, PTK7, PTTG1IP, PVR, PXDC1, PXDN, RAB11FIP5, RAB5C,
RAD23B, RCN3, RHOC, RPN1, RRAS, RRBP1, RUSF1, SCARF2, SCYL1, SDF4, SEC61A1, SERPIND1, SERPINF2, SERPINH1, SH3BP4, SHC1, SLC12A4, SLC16A3, SLC38A10, SLC39A14, SLC39A7, SLC4A2, SND1, SNX33, SRPRA,
STC2, SUPT6H, SURF4, SYDE1, SZRD1, TAOK2, TFE3, TGFBR2, TGOLN2, TIMP2, TLN1, TM9SF4, TMBIM1, TMED9, TMEM214, TNFRSF1A, TPD52L2, TPM4, TRAM1, TRAM2, UBE2Z, UGGT1, VASN, WDR1, ZDHHC5
